iModulon: PA1226 iModulon
Species: Pseudomonas aeruginosa PAO1
Database: iModulonDB, dataset precise411
Regulator: PA1226
Function: Lipopolysaccharide synthesis
Category: Structural Components
Method: independent component analysis of an RNA expression compendium
Expression variance explained: 0.97%

Member genes:
- PA0715: hypothetical protein [Replication, recombination and repair]
- xisF4 (PA0716): hypothetical protein [Defense mechanisms]
- PA0826: hypothetical protein
- PA0981: hypothetical protein
- PA0984: colicin immunity protein [Function unknown]
- pyoS5 (PA0985): pyocin S5 [Function unknown]
- pys2 (PA1150): pyocin-S2 [Function unknown]
- imm2 (PA1151): pyocin-S2 immunity protein [Function unknown]
- PA1369: hypothetical protein
- PA1370: hypothetical protein [Function unknown]
- PA1371: hypothetical protein [Function unknown]
- PA1372: hypothetical protein [Nucleotide transport and metabolism]
- galE (PA1384): UDP-glucose 4-epimerase [Cell wall/membrane/envelope biogenesis]
- PA1385: glycosyl transferase family protein [Cell wall/membrane/envelope biogenesis]
- PA1509: hypothetical protein
- PA2036: hypothetical protein
- PA2037: hypothetical protein
- PA2145: hypothetical protein
- PA2222: hypothetical protein
- PA2223: hypothetical protein [Energy production and conversion]
- PA2224: hypothetical protein
- PA2225: hypothetical protein
- PA2226: hypothetical protein
- vqsM (PA2227): HTH-type transcriptional regulator VqsM [Transcription]
- PA2228: hypothetical protein [Defense mechanisms]
- PA2459: hypothetical protein
- PA2461: hypothetical protein
- PA2730: hypothetical protein [Function unknown]
- wbpL (PA3145): glycosyltransferase WbpL [Cell wall/membrane/envelope biogenesis]
- wbpJ (PA3147): glycosyl transferase WbpJ [Cell wall/membrane/envelope biogenesis]
- wbpI (PA3148): UDP-2,3-diacetamido-2,3-dideoxy-D-glucuronate 2-epimeras [Cell wall/membrane/envelope biogenesis]
- wbpH (PA3149): glycosyltransferase WbpH [Cell wall/membrane/envelope biogenesis]
- wbpG (PA3150): LPS biosynthesis protein WbpG [Cell cycle control, cell division, chromosome partitioning]
- hisF2 (PA3151): imidazole glycerol phosphate synthase subunit HisF [Amino acid transport and metabolism]
- hisH2 (PA3152): imidazole glycerol phosphate synthase subunit HisH [Amino acid transport and metabolism]
- wzx (PA3153): O-antigen translocase [Function unknown]
- wzy (PA3154): B-band O-antigen polymerase
- wbpE (PA3155): UDP-2-acetamido-2-deoxy-3-oxo-D-glucuronate aminotransferase [Amino acid transport and metabolism]
- wbpD (PA3156): UDP-2-acetamido-3-amino-2,3-dideoxy-D-glucuronate N-acetyltransferase [Function unknown]
- PA3157: acetyltransferase [Lipid transport and metabolism]
- wbpB (PA3158): UDP-N-acetyl-2-amino-2-deoxy-D-glucuronate oxidase [Function unknown]
- wzz (PA3160): O-antigen chain length regulator [Cell wall/membrane/envelope biogenesis]
- PA3291: hypothetical protein [Function unknown]
- PA3292: hypothetical protein [Function unknown]
- PA3488: hypothetical protein [Function unknown]
- PA3835: hypothetical protein
- PA3865a: hypothetical protein
- PA3866: pyocin protein [Function unknown]
- fppA (PA4295): Flp prepilin peptidase FppA [Post-translational modification, protein turnover,and chaperones]
- PA4674: hypothetical protein [Transcription]
- PA5087: hypothetical protein [Function unknown]
- PA5088: hypothetical protein [Function unknown]
- PA5264: hypothetical protein
